Organism: Mus musculus
Source: miEAA, miRBase Seed family mature

microRNAs (1):
mmu-miR-9768-5p

microRNA set: GGCACUC
